Structure: embryonic midgut constriction
Species: Drosophila melanogaster
Database: Alliance of Genome Resources curated wild-type expression
Description: Constriction forming in the embryonic midgut between stage 15 and 16 caused by contraction of the mesoderm which, as a result, penetrates the underlying endoderm.
Identifier: FBbt:00000457
Parent terms: is a multi-tissue structure; part of late embryo; part of fused midgut primordium
Child terms with annotated genes: embryonic midgut constriction 1 (6); embryonic midgut constriction 2 (10); embryonic midgut constriction 3 (3)

Genes expressed here (18):
- slbo (slow border cells): (embryonic stage 15, RNA in situ) PMID:1459454; (embryonic stage 16, RNA in situ) PMID:1459454
- FoxK (Forkhead box K): (embryonic stage 16, immunohistochemistry) PMID:19075113
- scb (scab): (embryonic stage 16, RNA in situ) PMID:9409675
- Inx7 (Innexin 7): (embryonic stage 15, RNA in situ) PMID:10352230; (embryonic stage 17, RNA in situ) PMID:10352230; 1 more
- Dok (Downstream of kinase): (embryonic stage 15, immunohistochemistry) PMID:16339186; (embryonic stage 16, immunohistochemistry) PMID:16339186; 4 more
- Scgalpha (Sarcoglycan alpha): (embryonic stage 15, RNA in situ) PMID:15161095
- p120ctn (p120 catenin): (embryonic stage, immunohistochemistry) PMID:12551951
- und (uninitiated): (embryonic stage 8, RNA in situ) PMID:10354468
- Dg (Dystroglycan): (embryonic stage 15, RNA in situ) PMID:15161095; (embryonic stage 16, immunohistochemistry) PMID:18820475
- Mmp2 (Matrix metalloproteinase 2): (embryonic stage 15, RNA in situ) PMID:12530966
- Scgdelta (Sarcoglycan delta): (embryonic stage 16, RNA in situ) PMID:15161095
- croc (crocodile): (embryonic stage, in situ reporter) PMID:7489720
- Tm1 (Tropomyosin 1): (embryonic stage 17, RNA in situ) PMID:7958428; (embryonic stage 15, RNA in situ) PMID:7958428; 8 more
- mtSSB (mitochondrial single stranded DNA-binding protein): (embryonic stage 16, RNA in situ) PMID:10788480; (embryonic stage 15, RNA in situ) PMID:10788480; 1 more
- Wnt10 (Wnt oncogene analog 10): (embryonic stage 16, RNA in situ) PMID:11335117; (embryonic stage 15, RNA in situ) PMID:11335117
- shakB (shaking B): (embryonic stage 16, RNA in situ) PMID:10440730
- Gyc76C (Guanylyl cyclase at 76C): (embryonic stage 16, RNA in situ) PMID:23213443
- GLaz (Glial Lazarillo): (embryonic stage 16, RNA in situ) PMID:10949044; (embryonic stage 15, RNA in situ) PMID:10949044

Further genes annotated to more specific terms (17):
Pdp1, cnn, Ag5r2, kay, Ptx1, tsh, Ama, Zip89B, lab, Wnt4, raw, tkv, hth, Med, dpp, Antp, Ubx
